Organism: Homo sapiens
Source: ChEA3 tissue library, urinary
Content: genes co-expressed with the factor in samples of this tissue

Co-expressed genes (300):
MRPS11P1, INSM2, YWHAZ, SNX31, SIGLEC5, GAS2, MRPL40P1, SLC24A2, PABPC3, RPL31P11, BNIP3P27, RP11-643A5.1, KB-1562D12.2, RP11-697N18.1, AGGF1P8, HSPE1P2, NACA4P, DNAJC19P9, RP11-435F13.2, RP11-516A11.1, RAP1B, ZFC3H1, LSM3P3, SUPT16HP1, ARFGEF1,
HSPD1P2, AP000568.2, CTAGE11P, ATP5MC1P7, RPS17P8, RP11-49K24.6, FTH1P5, NDEL1, SULT1D1P, RP11-451J24.1, FTH1P2, RP4-800M22.1, BTF3P9, RP11-603K19.1, GAPDHP65, CYCSP48, SEPHS2P1, RP11-267D19.2, PSMA6P1, RP11-347C18.1, RP11-438O11.1, RP11-265B8.5, ALDH7A1P3, RP11-543B16.2, PSMC1P10,
GAPDHP44, NDUFAF4P1, GPX1P1, AHCYP7, VDAC1P2, VDAC1P10, HSPD1P8, RPL10P1, C1DP2, RP11-356M20.1, RP3-514P16.1, SRP72P1, RP11-359B20.1, AC092569.2, AC000077.2, VDAC1P11, SUCLG2P2, PIN4P1, RPL36AP21, AC087499.5, BRAFP1, PEBP1P2, RPS8P6, RP11-54O7.10, RP3-507I15.1,
RP11-369G6.2, XXBAC-B444P24.10, RP5-1041C10.3, CTD-2643K12.1, PAICSP2, AF131215.1, CTD-2122P11.1, RP11-543E8.2, RP11-28P17.3, SC22CB-1E7.1, ASS1P5, TCP1P1, RP11-355K23B.1, RPL7AP60, TUBB4BP7, ASS1P6, RPL5P33, VDAC1P5, MRPL2P1, RP11-480I12.2, RP11-389O22.4, EEF1A1P16, RP11-216M21.9, RPL30P14, CCT5P2,
RAB1C, AK4P3, CTC-398G3.2, RPL30P2, CTD-2538A21.1, GAPDHP51, GK2, CTD-2014B16.2, RPS7P11, AC006445.6, RP11-956A19.1, BTF3P7, RP11-6F2.3, CTD-2102P23.1, AC026271.5, PSMC1P8, RPS7P6, FRG1, AK4P6, AC104651.2, RP11-471G13.2, HSPD1P3, RPL7P58, NPM1P8, HSPE1P9,
CTC-235G5.2, COPS5P1, AC091654.7, RNF19A, RP11-110J1.2, RP11-42O15.2, ATP5PBP7, RPL17P20, RPL24P4, CTD-2533K21.1, RPS17P2, C1QBPP2, RP11-51O6.1, EEF1DP5, RP5-836E8.1, CHCHD3P1, RP11-367O10.1, AC015977.5, RP11-722G7.1, EIF3LP2, MIX23P5, PTGES3P1, CYCSP42, TOMM20P2, RP3-406A7.1,
SUCLA2P3, RP11-106D4.3, ACTBP2, SNAP23P1, RP11-7D5.2, RPL35P5, RP11-958J22.2, RPS23P7, RP6-29D12.3, BTF3L4P3, RP11-549B18.3, RPL4P3, RP11-214N15.5, AIMP1P1, MYT1, RP4-796I17.5, RP11-241J12.3, RP3-510O8.3, RPL7AP66, RP11-488L18.1, RPL29P24, RP11-55K22.2, PGK1P2, RPL5P8, RP11-296A18.5,
VWA8P1, EEF1B2P2, RP11-229A12.2, CTD-2061E19.1, ATP5F1BP1, AP1B1P2, EIF2S2P4, RP11-363E6.1, RP3-467N11.2, CTC-448F2.3, RPSAP28, GGTLC2, RPL5P29, RP13-347D8.1, RP11-567G24.1, RP11-829H16.2, SLC25A5P5, RPSAP11, EEF1A1P27, AC114755.4, RPS15AP9, CBX3P5, RP11-44N17.1, RP11-129H15.4, USP8P1,
RP11-286H14.4, MTHFD1P1, FTLP5, RP4-724P12.1, SNX6P1, EEF1A1P17, RP11-215P8.1, DNAJA1P3, CLUHP6, GOT2P3, RPL4P4, UBBP4, PHB1P21, AC099535.4, VTI1BP1, RPL19P14, RANP6, RP11-490K7.1, SNRPGP8, RP11-241F15.9, RP11-343B5.1, API5P1, RP11-325O24.2, FTH1P1, CHCHD3P3,
RP11-252I13.1, RP11-204K16.1, AC108039.1, RPL17P51, AC005534.6, RP11-629O4.1, AC104076.2, RPL7P57, RPL18P13, HMGB3P6, CTB-85P21.1, RP11-795H16.2, RPSAP31, RP11-434I12.5, CTC-325H20.7, ABHD17AP4, RP11-126D17.1, NACA3P, AC009413.2, AC016712.2, AC105402.3, RP4-580O19.2, RP11-347H15.2, ATP6V1E1P1, RP11-481K9.4,
POLR2MP1, RPL23AP37, NECAP1P1, RPL7AP38, TLK1P1, PFN1P11, RP11-92C4.4, CDC37L1, RPS3AP22, AC007238.1, RPL7AP6, RP11-672L10.5, CTAGE1, RP11-467L13.4, RP11-561N12.1, ST13P18, AC016716.1, HSPA8P14, COP1P1, HSPA8P16, RP11-967K21.2, AHCYP5, AFG3L2P1, RPSAP25, RP1-319M7.2,
PA2G4P2, AC009502.1, AC068137.13, RP11-746M1.8, RP11-305L7.5, KB-1205A7.1, AC079305.5, AC097523.3, RP11-482L11.1, TMSB10P2, GOT2P2, RP11-313E4.1, TARDBPP1, RP11-524L6.2, WDR82P2, RP11-379K17.5, CCT5P1, CTA-242H14.1, RPL7L1P12, TNPO1P3, GTF2IP9, RP11-397E7.2, RP11-585F1.8, RPL10L, RPL36AP6

Transcription factor: ZNF706 (zinc finger protein 706)
